Telethonin-related limb-girdle muscular dystrophy R7
Homo sapiens, Orphanet rare diseases and associated genes

A mild subtype of autosomal recessive limb-girdle muscular dystrophy characterized by a variable onset (ranging from infancy to adolescence) of progressive proximal upper and lower limb muscle weakness and atrophy. Mild scapular winging, calf hypertrophy, and lack of respiratory and cardiac involvement are also observed.

Identifier: ORPHA:34514
Parent terms: is a Autosomal recessive limb-girdle muscular dystrophy; is a Qualitative or quantitative defects of telethonin

Associated genes (1):
- TCAP (titin-cap): disease-causing germline mutation(s), PMID:20301582
